microRNA set: GO0001673 male germ cell nucleus
Species: Mus musculus
Database: miEAA, miRWalk GO mature

microRNAs (5):
- mmu-miR-24-3p
- mmu-miR-301b-3p
- mmu-miR-541-5p
- mmu-miR-136-5p
- mmu-miR-124-3p
